# troponin T binding

Organism: Mus musculus
Source: Gene Ontology annotations
Aspect: molecular function
Evidence codes: IBA biological aspect of ancestor; IEA electronic annotation; ISO sequence orthology

Binding to troponin T, the tropomyosin-binding subunit of the troponin complex.

Genes annotated directly (4):
- Tnnc1 (troponin C, cardiac/slow skeletal): enables, IEA; ISO
- Tnni2 (troponin I, skeletal, fast 2): enables, IEA; ISO
- Tnni3 (troponin I, cardiac 3): enables, IEA; ISO
- Tnnt1 (troponin T1, skeletal, slow): enables, IBA; ISO

Identifier: GO:0031014
Parent terms: is a cytoskeletal protein binding
